Organism: Homo sapiens
Source: Harmonizome dataset DISEASES Text-mining Gene-Disease Association Evidence Scores
Set type: disease
Association: gene-disease associations from automated text-mining of biomedical literature
Measurement: association by text-mining

Genes (146):
- PATE1 (prostate and testis expressed 1)
- A1BG (alpha-1-B glycoprotein)
- FGF7 (fibroblast growth factor 7)
- KRT10 (keratin 10)
- KRT16 (keratin 16)
- IL1A (interleukin 1 alpha)
- SPRR1B (small proline rich protein 1B)
- KRT4 (keratin 4)
- TRIM71 (tripartite motif containing 71)
- LGALS8 (galectin 8)
- IVL (involucrin)
- OSTF1 (osteoclast stimulating factor 1)
- PCNA (proliferating cell nuclear antigen)
- S100A7A (S100 calcium binding protein A7A)
- KRT13 (keratin 13)
- FGFR2 (fibroblast growth factor receptor 2)
- FLG (filaggrin)
- MMP9 (matrix metallopeptidase 9)
- HGF (hepatocyte growth factor)
- MIB1 (MIB E3 ubiquitin protein ligase 1)
- EREG (epiregulin)
- MMP2 (matrix metallopeptidase 2)
- KRT14 (keratin 14)
- S100A7 (S100 calcium binding protein A7)
- CDH19 (cadherin 19)
- EGFR (epidermal growth factor receptor)
- EFS (embryonal Fyn-associated substrate)
- KRT5 (keratin 5)
- NCOA1 (nuclear receptor coactivator 1)
- TNF (tumor necrosis factor)
- MKI67 (marker of proliferation Ki-67)
- VEZF1 (vascular endothelial zinc finger 1)
- TNC (tenascin C)
- TGFA (transforming growth factor alpha)
- FN1 (fibronectin 1)
- ID1 (inhibitor of DNA binding 1)
- SERPINB4 (serpin family B member 4)
- PIK3R3 (phosphoinositide-3-kinase regulatory subunit 3)
- LAP3 (leucine aminopeptidase 3)
- TNFRSF11B (TNF receptor superfamily member 11b)
- NR2F6 (nuclear receptor subfamily 2 group F member 6)
- KIR2DL3 (killer cell immunoglobulin like receptor, two Ig domains and long cytoplasmic tail 3)
- DEFB4A (defensin beta 4A)
- DEFB103A (defensin beta 103A)
- SNRNP40 (small nuclear ribonucleoprotein U5 subunit 40)
- KIR2DL1 (killer cell immunoglobulin like receptor, two Ig domains and long cytoplasmic tail 1)
- FABP9 (fatty acid binding protein 9)
- DEFB103B (defensin beta 103B)
- PLCG1 (phospholipase C gamma 1)
- PRKCH (protein kinase C eta)
- KRT1 (keratin 1)
- CRLF1 (cytokine receptor like factor 1)
- ALPG (alkaline phosphatase, germ cell)
- PER1 (period circadian regulator 1)
- ALPP (alkaline phosphatase, placental)
- ALPL (alkaline phosphatase, biomineralization associated)
- ACP3 (acid phosphatase 3)
- PDCD4 (programmed cell death 4)
- TGFB1 (transforming growth factor beta 1)
- SMCP (sperm mitochondria associated cysteine rich protein)
- LGALS3 (galectin 3)
- TLR2 (toll like receptor 2)
- ICAM1 (intercellular adhesion molecule 1)
- NID2 (nidogen 2)
- FGF2 (fibroblast growth factor 2)
- LGALS7B (galectin 7B)
- IL6 (interleukin 6)
- GJB2 (gap junction protein beta 2)
- MMP1 (matrix metallopeptidase 1)
- TP53 (tumor protein p53)
- CASP14 (caspase 14)
- KRT6B (keratin 6B)
- IL1B (interleukin 1 beta)
- AMBP (alpha-1-microglobulin/bikunin precursor)
- KRT8 (keratin 8)
- SERPINB3 (serpin family B member 3)
- MT2A (metallothionein 2A)
- UST (uronyl 2-sulfotransferase)
- BMP2 (bone morphogenetic protein 2)
- S100A1 (S100 calcium binding protein A1)
- MMP3 (matrix metallopeptidase 3)
- TMSB10 (thymosin beta 10)
- PSMD10 (proteasome 26S subunit, non-ATPase 10)
- AREG (amphiregulin)
- HTRA3 (HtrA serine peptidase 3)
- MYC (MYC proto-oncogene, bHLH transcription factor)
- CTSL (cathepsin L)
- S100A8 (S100 calcium binding protein A8)
- LY75 (lymphocyte antigen 75)
- PGRMC1 (progesterone receptor membrane component 1)
- FOXD3 (forkhead box D3)
- COCH (cochlin)
- CSTA (cystatin A)
- PTEN (phosphatase and tensin homolog)
- ACOT13 (acyl-CoA thioesterase 13)
- CTSH (cathepsin H)
- CCL27 (C-C motif chemokine ligand 27)
- TCN1 (transcobalamin 1)
- DST (dystonin)
- VEGFA (vascular endothelial growth factor A)
- OAT (ornithine aminotransferase)
- TIMP1 (TIMP metallopeptidase inhibitor 1)
- B4GALNT2 (beta-1,4-N-acetyl-galactosaminyltransferase 2 (SID blood group))
- CTSK (cathepsin K)
- CMA1 (chymase 1)
- LAMC2 (laminin subunit gamma 2)
- TLR4 (toll like receptor 4)
- MRI1 (methylthioribose-1-phosphate isomerase 1)
- CXCL8 (C-X-C motif chemokine ligand 8)
- PTHLH (parathyroid hormone like hormone)
- CAMP (cathelicidin antimicrobial peptide)
- STAT2 (signal transducer and activator of transcription 2)
- TNFSF11 (TNF superfamily member 11)
- ICAM2 (intercellular adhesion molecule 2)
- LGALS1 (galectin 1)
- TREM1 (triggering receptor expressed on myeloid cells 1)
- ALOX12 (arachidonate 12-lipoxygenase, 12S type)
- RAB27A (RAB27A, member RAS oncogene family)
- MIR21 (microRNA 21)
- S100A9 (S100 calcium binding protein A9)
- ENPEP (glutamyl aminopeptidase)
- LCN2 (lipocalin 2)
- CD68 (CD68 molecule)
- HIF1A (hypoxia inducible factor 1 subunit alpha)
- PRDX2 (peroxiredoxin 2)
- STAT3 (signal transducer and activator of transcription 3)
- CDH1 (cadherin 1)
- HSPA9 (heat shock protein family A (Hsp70) member 9)
- TLR8 (toll like receptor 8)
- ADK (adenosine kinase)
- MIF (macrophage migration inhibitory factor)
- HBA1 (hemoglobin subunit alpha 1)
- IFNGR1 (interferon gamma receptor 1)
- CCL7 (C-C motif chemokine ligand 7)
- CLEC2A (C-type lectin domain family 2 member A)
- SLPI (secretory leukocyte peptidase inhibitor)
- AKT1 (AKT serine/threonine kinase 1)
- MMP8 (matrix metallopeptidase 8)
- ITGAL (integrin subunit alpha L)
- HSP90B1 (heat shock protein 90 beta family member 1)
- GAPDH (glyceraldehyde-3-phosphate dehydrogenase)
- LGALS4 (galectin 4)
- HEXB (hexosaminidase subunit beta)
- PGK1 (phosphoglycerate kinase 1)
- ANXA2 (annexin A2)
- CCL20 (C-C motif chemokine ligand 20)

Gene list: cholesteatoma
